Organism: Mus musculus
Source: Enrichr library MGI Mammalian Phenotype Level 4 2024
Set type: genes associated with a phenotype
Resource: http://www.informatics.jax.org/

Genes (9):
Ascl1 Ece1 Edn3 Ednrb Gdnf Gfra1 Ihh Ret Sall4

Set: Absent Enteric Neurons MP:0001048
